Transcription factor: Dl (dorsal)
Species: Drosophila melanogaster
Database: TFLink, small-scale evidence

Targets (5):
- dpp (decapentaplegic): inferred by curator [ORegAnno]; PMID 8458580, 26578589
- rho (rhomboid): inferred by curator [ORegAnno]; PMID 1325394, 26578589
- sna (snail): inferred by curator [ORegAnno]; PMID 26578589, 1644293
- twi (twist): inferred by curator [ORegAnno]; PMID 26578589, 1648449
- zen (zerknullt): inferred by curator [ORegAnno]; PMID 8344257, 26578589
